# glutathione synthetase deficiency with 5-oxoprolinuria

Organism: Xenopus laevis
Source: Alliance of Genome Resources disease annotations
Evidence codes: IEA electronic annotation

A glutathione synthetase deficiency that is characterized by massive urinary excretion of 5-oxoproline, metabolic acidosis, hemolytic anemia, and central nervous system damage and that has material basis in homozygous or compound heterozygous mutation in the gene encoding glutathione synthetase (GSS) on chromosome 20q11. The metabolic defect results in decreased levels of cellular glutathione, which overstimulates the synthesis of gamma-glutamylcysteine and its subsequent conversion to 5-oxoproline.

Associated genes (1):
- gss.L (glutathione synthetase L homeolog): implicated via orthology, IEA based on GSS (Hsa)

Identifier: DOID:0081034
Synonyms: 5-oxoprolinemia; 5-oxoprolinuria; 5-oxoprolinuria due to glutathione synthetase deficiency; GSSD
Parent terms: is a autosomal recessive disease; is a glutathione synthetase deficiency
